Organism: Homo sapiens
Source: Harmonizome dataset DisGeNET Gene-Disease Associations
Set type: disease
Association: gene-disease associations curated from genetic association studies
Measurement: genetic association by data aggregation from genome-wide association and other genetic association studies

Genes (24):
ALAS2, BRCA1, BRCA2, BRIP1, ERCC4, FANCA, FANCB, FANCC, FANCD2, FANCE, FANCF, FANCG, FANCI, FANCL, FANCM, MAD2L2, PALB2, PNPO, RAD51, RAD51C, RFWD3, SLX4, UBE2T, XRCC2

Gene list: Pyridoxine-Responsive Sideroblastic Anemia
OMIM mapping confirmed by DO. [LS]. (Human Disease Ontology, DOID_0060066)
Link: https://www.disgenet.org/browser/0/1/0/C0272027
